zonisamide
Homo sapiens, DSigDB

Evidence: text mining of abstracts

Genes named with it (4):
- BBS9 (Bardet-Biedl syndrome 9): PMID 24874192, 21188037, 23626393, 21840666, 19927045
- GCH1 (GTP cyclohydrolase 1): PMID 21921440, 20948167, 20196486, 21320474, 19948168, 22483311
- MAOB (monoamine oxidase B): PMID 21175212, 20948167, 20502722, 23645294, 19948168, 19948168
- MINDY3 (MINDY lysine 48 deubiquitinase 3): PMID 25101297, 24627538, 21463969, 23935637, 23340081, 20691944
